# fumarate transmembrane transporter activity

Organism: Pseudomonas aeruginosa PAO1
Source: Gene Ontology annotations
Aspect: molecular function
Evidence codes: IBA biological aspect of ancestor

Enables the transfer of fumarate from one side of a membrane to the other. Fumarate is a key intermediate in metabolism and is formed in the TCA cycle from succinate and converted into malate.

Genes annotated directly (2):
- PA0119 (C4-dicarboxylate transporter DctA): enables, IBA
- dctA (C4-dicarboxylate transport protein): enables, IBA

Identifier: GO:0015138
Parent terms: is a C4-dicarboxylate transmembrane transporter activity
